Lrrfip1 (leucine rich repeat (in FLII) interacting protein 1)
Mus musculus, ChIP-Atlas target genes

Method: ChIP-seq peaks within 1 kb of the transcription start site, averaged over public experiments; at most 1,000 genes are listed

Genes ranked by mean peak score (1000):
Gpr137, Bad, Slc39a10, Slc25a25, Aldh18a1, Xpo7, Ddx17, Hnrnpa2b1, Cbx3, Bmal1, Brsk2, Rnf139, Dagla, Raf1, Septin7, Etnk1, Enho, Bltp2, Smarcc2, Epc2, Eif4g2, Rps8, Dicer1, Strbp, Cers2,
Anxa9, BC003965, Dock3, Twf2, Agbl5, Ablim3, Idh3b, Gdpd5, Tada1, Stard7, Kbtbd8, Pcid2, Cul4a, Gabarap, Morn2, Dhx57, Qdpr, Ube2g2, Gbe1, Txnl4a, Ppm1e, Naa12, Btbd10, Poc1b, Igsf11,
Trim26, Nsun3, Sfi1, Tc2n, Cenps, Clip2, Nt5c2, Ina, Egr2, Cttnbp2, Nudt3, Ubtf, Gpr162, Sertad2, Llgl1, Ikzf5, Acadsb, Asphd2, Noc2l, Klhl17, Ebf3, Med13l, Myl4, Glg1, Cdc27,
Boll, Wdtc1, Zfp740, Tmem42, Adk, Mbtps1, Nrbp2, E2f2, Osbpl8, Sdf4, B3galt6, Perp, Rab6b, Exoc3, Ppih, Asic1, Snx18, Sirt1, Rbfox2, Erdr1x, Plpp2, Cops7a, Bzw2, Ankmy2, Ubxn6,
Ppip5k2, Gin1, Cwc22, Cep126, Sdhaf2, Cpsf7, Akirin1, Brat1, Itgb4, Cox5a, Scrn3, Cirsr, Msh6, Mast3, Cgnl1, Pomp, Ubr4, Tmco1, Pianp, Snrpc, Thumpd3, Srp19, Cadm1, Elmo1, Arhgef5,
Dynlt2a2, Dynlt2a3, P3h2, Fam167a, Ehmt1, Gpbp1, Dus1l, Klrg2, Ermardl2, Prpsap2, Adamts15, Gpr75, Impact, Hif1a, Mxra7, Slc6a1, Pcyt1a, Slc6a6, Abhd3, Cdkn2c, Thop1, Yipf2, Timm29, Eya3, Aggf1,
Wdr53, Fbxo45, Smad5, Ski, Flt3l, Mrm1, Lrp12, Rps21, Psma6, Fndc3b, Paip1, Ddx42, Ccdc47, Isca1, Tcte3, Ermardl1, Epn1, Ube2j2, Exosc2, Gpr137b, Fhod3, Crtap, Itpr3, Map3k3, Sugp2,
Armc6, Atp23, Mrpl21, Ighmbp2, Cox7a2, Ppm1l, Duoxa2, Duox2, Zmym6, Aff1, Zdhhc18, Srr, Smg6, Tfg, Glrx2, Tmem9b, Tomm6, Trp53rkb, Psma2, Mrpl32, Rab35, Vars2, Tbx3, Prpf8, Cad,
Pgk1, Mrps35, Rpf1, Snrnp200, Acin1, 1810024B03Rik, 1700123O20Rik, Clpp, Yipf6, Pgap6, Xpo5, Polh, Slc23a2, Mrpl27, Eme1, Hspa9, Foxj2, Wac, Dipk2a, Wdr4, Smu1, Hoxc13, Senp3, Tgfb2, Med23,
Fam149b, Ecd, Rpap1, Ddah1, Dhx30, Clptm1l, Ppp6r1, Twsg1, Sprtn, Exoc8, Rhbdd1, Stpg2, Rnaseh1, Msl1, Snf8, Zdhhc17, Bphl, Ank1, Fbxw8, Utp23, Tead1, Shq1, Yae1d1, Herpud2, Homer1,
Pgam1, Bicdl1, Dlst, Slc5a6, Atraid, Dennd2c, Plxna4, Ppp3r1, Ngrn, Cited4, Rab3gap2, Herc4, Pomgnt2, Tab2, Slc24a3, Rsl1d1, Zfp668, Zfp646, Cep78, Cdk9, Capn7, Zfp558, Ppan, Pi4k2b, Lin9,
Fcho2, Zbtb41, Snu13, Tfip11, Mei4, Dnajc14, Kctd5, Dmap1, Ldlrad3, Eif2s3x, Pigyl, Larp1b, Ccdc71, Ung, Ube4a, Tmem101, Slc24a2, Nup153, Mrpl44, Upf1, Lypla2, Adrm1, Tmem62, Mettl6, Gtf2h3,
Eral1, Eif2b1, Eaf1, Lyrm4, Fars2, Pde7a, Nup214, Slc25a36, Sae1, Nr4a1, Meis1, Birc6, Zfp523, Piga, Palb2, Dctn5, Ppp1r12c, Tbc1d8, Ermard, Cse1l, Abca5, Llgl2, Apbb2, Supt4a, Sgpp1,
Rer1, Morn1, Rps19bp1, Esrp2, Synj2, Slirp, Nrp, Alkbh1, Tgfbr3, Arih2, Uba2, Tpt1, Son, Mrps23, Gart, Tbc1d22a, Prkab1, Polr3gl, B3gnt9, Vps25, Mier1, Fbxl18, Exosc4, Tulp4, Phospho1,
Nsf, Appl2, Ptprj, Zfpl1, Ssh1, Cdca5, Rbm15b, Larp4, G3bp2, Med27, C330018D20Rik, Lrwd1, Alkbh4, Vps45, Tax1bp1, Pin1, Ublcp1, Slc26a4, Grk6, Noc3l, Tlnrd1, Mesd, Yaf2, Rab6a, Scaf8,
Krr1, Dcaf12l1, Cacybp, Caap1, Upp1, Ahdc1, Tatdn1, Ndufb9, Clns1a, Acsl4, Glt28d2, Zfp60, E2f4, Zfp12, Zbtb17, Eif3l, Ubr7, Rbsn, Gon7, Gm20604, Eif4a3, Pthlh, Mettl23, Gtpbp6, Gtpbp4,
Tle2, Klhl36, Ccdc17, Mnt, Sgo2a, Fndc3a, Mettl2, Dusp16, Snx33, Rnf130, Snip1, Myrf, Dnali1, Sec24a, Nceh1, Dnajc24, Cpe, Glis3, Taf11, Anks1, Rnf166, Ctu2, Ccbe1, Mrps21, Zbtb14,
Qtrt1, Gna11, Wnt9a, Tubgcp6, Slc25a30, Pex12, Ppid, Hsf2, Wasf2, Tmpo, Alas1, Eloa, Myl12a, Jph1, Dnaja1, Macir, Or13d1, Usp7, Srp14, Mrs2, Gars1, Capn15, Uhrf2, Rab30, Phf12,
B4galnt1, Spopl, Nol10, Rab5if, Klhdc4, Gle1, Sptlc2, Pced1b, Map3k7, Amigo2, Mtpn, Fbxw2, Trappc10, Tnrc6a, Psmd3, Tm9sf2, Slc25a12, N4bp3, Atp6v1e1, Hbp1, Cnr1, Trmt10c, Pramel12, Mafg, Acadl,
Usp19, Wdr24, Ttc14, Stx16, Mecr, Cdk11b, Cdc42bpa, Zfp607b, Nsun5, Nr2c2ap, Map3k10, Dguok, Snrnp27, Dpp8, Ctif, Cops8, Klhdc2, Akap13, Ndufaf1, Rgs7, Mmaa, Dtx4, Pomt1, Crip2, Hnrnpa0,
Wiz, Usp30, Cmtm4, Safb2, Safb, Ccdc9, Aaas, Sfmbt1, Pak1ip1, Fbxo8, Cep44, Ttyh3, Ncbp2, Ncbp2as2, Tnfaip1, Rars1, Ift20, Slx1b, Flvcr2, Bola2, Acvr2a, Ubac2, Pigm, Nr1h2, Nol6,
Tbc1d9, Prkrip1, Gins3, Snta1, Gdpgp1, Cog6, Cib1, Naca, Kdm2b, Jrk, Atp11b, Mob2, Atp8b2, Ankrd44, Ufsp1, Spink10, Fbxo38, Crtc1, Smad2, Mettl17, Hdgfl3, Zfc3h1, Thap2, Ccnd2, Bloc1s4,
Letmd1, Clstn1, Zmym2, Tmed5, Rps14, Ccdc18, Twnk, Mrpl43, Dnttip2, Sugt1, Arpc3, Usp13, Bms1, Stag1, Rfwd3, Pcdh19, Ift88, Cox5b, Slc9d1, Dcun1d2, Rnf185, Ost4, Spata13, Psmb2, Myg1,
Gsk3b, Rpl29, Gpr157, Cc2d1b, Btf3, Agk, Rnf7, Ptpra, Aff3, Uspl1, Slc66a3, Hp1bp3, Hjurp, Dhx8, A730008H23Rik, Sde2, Rpl37, Polr2k, Lztr1, Rdh10, Rnf20, Camkk2, Tufm, Zmym5, Phf5a,
Pggt1b, Aco2, Dennd5a, Tomm22, Csnk2a1, Pierce2, Ccpg1, Sf3a2, Plekhj1, Eprs1, Sft2d2, Impa1, Nedd4l, Zbtb49, Plekhg1, Mtf1, Lyar, Cdc34, Sowahc, Septin10, Ndc80, Foxp4, Reln, Med21, Immt,
Anapc11, Alyref, Nbea, Mrpl30, Mitd1, Cic, H4f16, Poll, Ing4, Dpcd, Scarb2, Mtmr9, Celsr2, Arrb2, Stk32c, Snrpe, Rnaseh2b, Acbd3, Ephb1, Rtn1, Cep83, Timm23, Rpl34-ps1, Rpl34, Parg,
Mrpl28, Adprs, C87436, Arhgef7, Vmp1, Ptrh2, Mocs3, Fank1, Dpm1, Dhx32, Prpf3, Dcun1d1, Atxn7l3b, Nadk, Nek9, Mpp7, Hgs, Arl16, Sox1, Nip7, Cog8, Stk11ip, Ppie, Pnisr, Arid1b,
Satb1, Zfp598, Trmt5, Slc38a6, Hilpda, Mbd2, Ubl5, Rreb1, Ints3, Fbxl12, Snrpd2, Qpctl, Mterf1b, Ddx49, Cope, Ypel1, Slc35h1, Lyrm2, Cwc25, Nifk, Pgs1, Ap1b1, Zbtb6, Tmem267, App,
Rbm11, Rpl24, Psmc3ip, Mettl3, Lamtor3, Srrm1, Tsc2, Rps7, Nthl1, Noc4l, Ebna1bp2, Ddx51, Cfap57, Urm1, Nhlrc2, Dclre1a, Psmd11, Ssbp1, Oasl1, Casp7, Slc60a2b, Limk1, Rbmx2, Ercc3, Actn1,
Tssk6, Szt2, Ndufa13, Mrps16, Med8, Cystm1, Cmtr2, Zfp638, Trip13, Pdap1, Exoc1, Cd2bp2, Bud31, Brd9, Ssr1, Fubp3, C1qbp, Zfp384, Tmem198b, Rapgef1, Slx9, Drg2, Dbnl, Ranbp9, Phf7,
Bap1, Actr1b, Swap70, Sdhaf3, Ddx21, Ccz1, Yrdc, Rtf2, Mrpl3, Cacna1h, Bnc1, 1110065P20Rik, Vwa8, Ppp2r1a, Polr3b, Mterf1a, Kat8, Cars1, Znrd2, Mrpl12, Fam8a1, Rnf149, Pinx1, Yme1l1, Ralgds,
Mastl, Dclre1b, Ap4b1, Mtcl2, Slc25a46, Sf3b5, Sbf2, Pcyox1, Ubxn8, Taf12, Ssr2, Slc39a6, Pcif1, Elp2, Coa4, Kif16b, Tmem131, Tm7sf3, Rad50, Amfr, Pstk, Nsmce4a, Nfx1, Hhex, Csk,
Cep85l, Timm10b, Spg7, Ppig, Arfip2, Ncoa2, Mycbp, Ippk, Fbxo22, Rgl2, Manbal, Ints12, Gstcd, Frmpd1, Zfp276, Zbtb26, Vps9d1, Rabgap1, Ndufs1, Lims1, Hipk3, Eef1b2, Rnf6, Rala, Klhdc8b,
Kctd11, Tmem271rt, Farsa, Cisd2, Cdh3, Als2, Tmem184c, Sec23ip, Lad1, Champ1, Rsl24d1, Ndufb10, Mtif2, Mettl16, Zc3h18, Usp2, Trim11, Ncaph2, Lmf2, Kti12, Gps2, Ddi2, Trim24, Taf10, Rrs1,
Rfc3, Mrps28, Chid1, Cdadc1, Rab24, Psma3, Prelid1, Marchf2, Klhdc10, Ankrd52, Lin7c, Id2, Zfp654, Elof1, Ddit4, Cggbp1, Zc3h10, Syvn1, Sertad3, Myo1d, Gtf2a2, Dab1, Chchd2, Ttll5, Ttc17,
Tcfl5, Taf5, Erg28, Dnajc30, Bud23, Tsg101, Timmdc1, Shld1, Exosc3, Emc4, Bbs10, Ap1ar, Aldh9a1, Tubd1, Traf5, Rps6kb1, Ipo13, Ica1l, Actr3, Wdr45b, Srsf4, Spice1, Gnaq, Cnot10, Supt16,
Rfx2, Spmip6, Sphk2, Rtel1, Rpl18, Ndufb8, Lmna, Kdm4d, Fyco1, Cwc15, Chst2, Tomm7, Tent2, Slf1, Mtus2, Mtss1, Gfod1, 2210408I21Rik, Whr1, Skic2, Rspo1, Ppp1r12b, Nelfe, Llph, Fhdc1,
Dxo, Agpat3, Adcy5, Zcchc9, Ttc4, Tmem128, Synj1, Npc2, Nmnat1, Nktr, Lzic, Isca2, Clcn4, B3gat3, Ago3, Unc50, Coa5, Zfp420, Ubl7, Tmed4, Thoc5, Secisbp2, Rfc4, Id4, Golga1,
Ess2, Erlec1, Emc7, Bahcc1, Asb3, Itgb5, Ddx10, Crnkl1, Cfap61, Ccnt1, Setd4, Map2k2, Dcun1d5, Coq2, Zkscan1, Rpl27, Pigg, Mrpl53, Dnajc19, Dctn4, Aldh2, Tmem181a, Sec31a, Rab43, Pdcd7,
Nsa2, Mrps18a, Imp4, Gon4l, Gfm2, Erlin2, Cct4, Vma22, Vav3, Stx12, Psmg3, Mapt, Donson, Dffb, Cep104, Cdk10, Aurkaip1, Smndc1, Mcrs1, Ccdc85c, BC048403, Abhd17a, Pofut4, Pkd2l2, Nfkbil1
